Disease: Oculocutaneous Albinism Type I, Temperature-Sensitive
Species: Rattus norvegicus
Database: Rat Genome Database disease ontology annotations
Identifier: DOID:9005389
Synonyms: OCA1TS
Parent terms: is a Nonsyndromic Oculocutaneous Albinism
Child terms with annotated genes: oculocutaneous albinism type IA (1); oculocutaneous albinism type IB (2)
Evidence codes: ISO sequence orthology

Genes annotated directly (1):
- Tyr (tyrosinase): ISO from ClinVar PMID:10823941

Further genes annotated to more specific terms (1):
- Zdhhc15 (zDHHC palmitoyltransferase 15)
